# ribonuclease P complex

Organism: Caenorhabditis elegans
Source: Gene Ontology annotations
Aspect: cellular component
Evidence codes: IBA biological aspect of ancestor; IEA electronic annotation

A ribonucleoprotein complex that catalyzes cleavage of the leader sequence of precursor tRNAs (pre-tRNAs), generating the mature 5' end of tRNAs.

Genes annotated directly (3):
- popl-4 (Ribonuclease P protein subunit p29): part of, IEA; IBA
- popl-5 (Ribonuclease P/MRP protein subunit POP5): part of, IEA
- rpr-1 (ncRNA): part of, IEA

Further genes annotated to more specific terms (4):
Y37E11B.6, popl-1, Y62E10A.24, H35B03.2

Identifier: GO:0030677
Synonyms: RNase P complex
Parent terms: is a endoribonuclease complex; is a ribonucleoprotein complex
Child terms with annotated genes: multimeric ribonuclease P complex (5)
